Organism: Homo sapiens
Source: TFLink, small- and large-scale evidence

Targets (1305):
AAMP, AASDH, ABCA7, ABCB9, ABT1, ACOT8, ACOX3, ACP5, ACTL6A, ACTN1, ACTN2, ACTN3, ACTR10, ACTR1B, ADAMTS17, ADAMTS6, ADAMTSL5, ADARB1, ADAT2, ADGRB2, ADPGK, AFF4, AGBL5, AHCY, AIDA,
AIMP1, AK6, AKAP3, AKIRIN2, ALDH3B1, ALG1, ALG5, AMD1, AMDHD2, AMN, ANAPC2, ANG, ANGEL1, ANKHD1, ANKHD1-EIF4EBP3, ANKLE2, ANKRA2, ANKRD12, ANKRD17, ANKRD24, ANP32A, AOPEP, AP1G1, AP2B1, AP2S1,
AP4M1, AP5Z1, APIP, ARHGAP12, ARHGAP22, ARHGAP26, ARHGAP27, ARHGEF33, ARID1B, ARID3A, ARID4B, ARMC8, ARMC9, ARRDC3, ASB3, ASTN2, ASXL1, ATAD2, ATE1, ATF1, ATF4, ATF6, ATG10, ATG14, ATG3,
ATG4B, ATG4C, ATG7, ATP13A2, ATP5MF, ATP5MF-PTCD1, ATP6AP1L, ATP6V0B, ATP6V0D1, ATP6V0E1, ATP6V1C1, ATP6V1G1, ATP6V1H, ATPAF2, ATR, ATXN1L, ATXN2, ATXN3, AUP1, B3GNT5, B4GALNT3, B4GAT1, BABAM2, BAP1, BAX,
BAZ1B, BAZ2A, BCAR3, BCAS3, BCL10, BCL2L2, BCL9L, BDP1, BEAN1, BEX3, BEX4, BICDL1, BICRA, BIN2, BLOC1S1, BNIP3L, BOD1, BPTF, BRCA2, BROX, BRPF1, BRWD1, BSG, BTBD7, BTG2,
C12orf43, C19orf44, C19orf47, C1D, C1GALT1C1L, C1orf35, C2, C2orf42, C2orf76, C2orf92, C7orf25, C8orf33, C8orf44, CACTIN, CACYBP, CALCOCO1, CALM1, CALM2, CALM3, CALR, CALR3, CAPN1, CAPN2, CARD11, CASTOR3P,
CCDC107, CCDC12, CCDC125, CCDC174, CCDC191, CCDC194, CCDC43, CCDC59, CCDC77, CCDC78, CCDC86, CCDC9, CCNG2, CCNL1, CCT3, CCT4, CDC42BPG, CDC73, CDCA3, CDK20, CDK4, CDK5RAP2, CDK8, CDK9, CDKL3,
CDKN1A, CDKN2C, CDS1, CENPA, CENPF, CENPW, CEP128, CEP15, CEP152, CEP250, CEP44, CEP76, CFAP410, CFAP418, CFDP1, CFL1, CHAMP1, CHCHD7, CHD6, CHD8, CHMP1A, CHMP1B, CHMP4B, CHMP6, CHN2,
CLASP1, CLCN6, CLCN7, CLEC16A, CLEC1A, CLHC1, CLK3, CLN3, CLPTM1L, CLSTN3, CMAS, CMBL, CMTR1, CNN1, CNNM3, CNOT7, CNPPD1, COASY, COG2, COG4, COG5, COL17A1, COL6A3, COMMD1, COMMD3,
COMMD3-BMI1, COMMD4, COMMD8, COMMD9, COPS8, COQ5, COQ7, COTL1, COX7A2L, COX7C, CPNE7, CPVL, CRACDL, CREBL2, CREBRF, CRHR1, CRISPLD2, CRK, CRPPA, CSHL1, CSNK2B, CSRNP1, CSRNP2, CSRP1, CSTB,
CTDP1, CTDSP1, CTIF, CTNS, CTSA, CTU1, CTU2, CUL3, CWC25, CWF19L1, CYB5R4, CYCS, CYLD, DAB2IP, DBI, DBP, DCP1B, DCP2, DCPH1, DCTN1, DCTN6, DDA1, DDX23, DDX31, DDX51,
DDX59, DENND6A, DEPDC1, DEPP1, DFFA, DGLUCY, DHDDS, DHRS1, DHX35, DHX40, DIMT1, DLGAP2, DMGDH, DNAAF1, DNAAF19, DNAJC8, DNPH1, DNTTIP1, DOCK7, DOHH, DOLK, DPF1, DPH3, DPH7, DPM2,
DPP3, DPP9, DRAM1, DRG2, DSE, DUS2, DUS4L, DUSP10, DVL2, DYM, DYNC1LI2, DYNLT2, DYRK1A, DYRK4, DZANK1, EARS2, ECD, ECHDC2, EDDM13, EDF1, EFCAB8, EFTUD2, EGLN2, EHD2, EHMT2,
EIF1B, EIF2B1, EIF2B2, EIF2B4, EIF2B5, EIF3D, EIF4G1, EIF4G2, EIF4H, EIF5A2, ELOB, EMC1, EMC3, EMC4, EMC7, EML6, ENPP2, ENPP3, EPN1, EPS15, EPS8L1, ERBIN, ERCC1, ERLEC1, ERLIN2,
ERMARD, ERP29, ESF1, ETV6, EXD2, EXD3, EXOSC3, EXOSC7, EXOSC8, EXTL1, EYA1, FADS1, FAF1, FAHD1, FAM114A2, FAM120AOS, FAM149B1, FAM162A, FAM174C, FAM187A, FAM193A, FAM193B, FAM222A, FAM228B, FANCD2,
FARS2, FASTKD5, FBXL9P, FBXO15, FBXO31, FBXO8, FBXW2, FDX2, FDXR, FEM1A, FERRY3, FGFR2, FLCN, FLVCR2, FMC1, FMNL2, FOS, FOXA3, FOXJ3, FOXM1, FOXO3, FRA10AC1, FRAT2, FRG1, FRMD6,
FTO, FXN, FXYD5, FYCO1, G3BP1, G6PC3, GABARAP, GADD45A, GADD45B, GALNS, GALNT3, GALT, GAMT, GAN, GARS1, GATB, GATC, GBA1, GCLC, GDF15, GDF5, GET4, GFI1B, GFUS, GGNBP2,
GGPS1, GH2, GID4, GLDC, GLOD4, GLT8D2, GLYR1, GMFB, GNA11, GNG7, GNPDA1, GNPTG, GNS, GOLGA5, GOLPH3L, GORAB, GOSR2, GPALPP1, GPAM, GPANK1, GPN2, GPR137, GPRASP3, GPRIN1, GRAMD2B,
GRK6, GSK3A, GSPT1, GSTA4, GSTCD, GSTZ1, GTF2H1, GTF2H3, GTPBP10, GTPBP2, GTPBP3, GTPBP6, GZF1, H1-0, H2AC11, H2AX, H2BC17, H2BC5, H3-3A, H3C1, H4C1, HAGH, HAGHL, HAUS8, HCFC2,
HDAC4, HDAC5, HDLBP, HECTD3, HEXA, HEXD, HIP1R, HJV, HLA-DPB1, HM13, HMG20A, HMG20B, HMGB2, HMGXB3, HMOX1, HNRNPAB, HNRNPD, HNRNPF, HNRNPM, HOXC13, HPS1, HPS3, HPS4, HPS5, HRCT1,
HSDL1, HSP90AA1, HSPA6, HSPBAP1, HTRA2, HUS1, ICAM1, ICE1, ID2, IDH3B, IER5, IFRD2, IFT20, IGF2R, IGSF9B, IKZF2, IKZF3, IL23A, ILF2, ILF3, ING3, INPP5B, INTS12, INTS3, IPO11,
IPO13, IQANK1, IRGQ, ISLR2, IST1, ITGA7, KANSL1, KAT5, KAT6A, KCNK1, KCTD21, KCTD5, KDM3B, KDM4C, KDM5B, KDM5C, KDM6A, KDM6B, KIAA0930, KIAA1143, KIAA1671, KIF15, KIF16B, KISS1R, KLC1,
KLF7, KLHL12, KLHL22, KLHL27, KLHL42, KLRK1, KMT2A, KMT5A, KNL1, KNSTRN, KPNB1, KRT18, KRT19, KSR1, KXD1, LACTB2, LAMC3, LAMP1, LASP1, LATS2, LAX1, LDAH, LGALS1, LILRB3, LINGO1,
LMBR1, LMNB1, LMTK3, LNPK, LNX2, LONP1, LONP2, LOXL1, LOXL4, LRIG3, LRP1, LRP3, LRRC37A3, LRRC40, LRRC41, LRRC8D, LST1, LTA4H, LVRN, LYRM4, MAD2L1BP, MADCAM1, MAF1, MAGOH, MAGOHB,
MALSU1, MAN2A1, MAP1LC3B, MAP3K12, MAPKAPK5, MARCHF8, MARK4, MARVELD2, MAST3, MAX, MAZ, MCM7, MCOLN1, MCRIP2, MCU, MDFI, MDH1, MDM2, MDN1, MECR, MED13, MED13L, MED15, MED17, MED23,
MED27, MED29, MED9, MEGF9, MELTF, MEMO1, METAP1D, METTL13, METTL14, METTL15, METTL25, METTL26, MFAP3, MFF, MFN2, MFSD1, MGA, MIA3, MIGA2, MIMS1, MIPEP, MITD1, MIX23, MLX, MMP2,
MORF4L1, MPRIP, MR1, MRM3, MRPL19, MRPL30, MRPL34, MRPL36, MRPL4, MRPL9, MRPS18B, MRPS2, MRPS5, MRRF, MRTO4, MTHFR, MTHFSD, MYCBPAP, MYH9, MYLK3, MYO9B, N4BP1, NAF1, NAGPA, NAT10,
NBEAL2, NCBP2, NCBP2AS2, NCF4, NCLN, NCOA6, NCOA7, NDC1, NDOR1, NDUFA10, NDUFA3, NDUFA7, NDUFA9, NDUFAF1, NDUFAF5, NDUFB6, NDUFS4, NDUFS7, NDUFV1, NEK6, NELFA, NELFB, NELFE, NEMF, NET1,
NEURL2, NF2, NFKBIZ, NFX1, NFYC, NICOL1, NISCH, NLN, NLRX1, NME1, NME2, NME6, NMRK2, NOC4L, NOL10, NOP9, NOSIP, NPHP1, NRBP1, NSG2, NSMCE2, NSMCE4A, NSUN2, NTHL1, NTMT1,
NUBPL, NUCB1, NUCKS1, NUF2, NUFIP1, NUMB, NUP133, NUP153, NUP155, NUP188, NUP214, NUP85, NVL, OAZ3, ODR4, OGT, ONECUT2, OR2B2, ORC3, ORMDL3, OSBPL8, OSER1, OTUB1, OXNAD1, PACRGL,
PAF1, PAFAH2, PAN2, PANK3, PANK4, PARD3B, PASK, PC, PCNX2, PDCD6IP, PDE4A, PDHX, PDIA5, PDLIM1, PDLIM7, PDP1, PDSS2, PELP1, PEMT, PEPD, PEX3, PGBD4, PGCKA1, PGPEP1, PHACTR2,
PHF12, PHF21B, PHF23, PHF7, PHLDA3, PHLDB1, PHLDB3, PHYHD1, PI4KB, PIAS4, PIDD1, PIERCE1, PIGG, PIGL, PIM3, PINX1, PIP4P1, PIPOX, PITPNA, PKD2L2, PKN2, PLAG1, PLAGL2, PLB1, PLD3,
PLEKHG2, PLIN2, PLIN3, PLIN4, PLIN5, PLTP, PLXNA2, PLXND1, PMAIP1, PMEL, PNKD, PNPLA6, POGZ, POLDIP2, POLG, POLR1D, POLR1G, POLR2E, POLR2K, POLR3E, POLR3F, POM121, POMT2, POP4, PPEF1,
PPIL4, PPP1R10, PPP1R12C, PPP1R13L, PPP1R37, PPP1R7, PPP2R3B, PPP2R5E, PPP4R3A, PPP6R3, PPRC1, PRELID1, PRH1, PRKCSH, PRKD2, PRMT1, PRMT3, PRMT5, PRPF3, PRPF31, PRPF39, PRR4, PRRC2C, PRRG2, PSKH1,
PSMB10, PSMB3, PSMC3, PSMD1, PSMD12, PSME3IP1, PSMG2, PTCD1, PTDSS2, PTMA, PTPDC1, PTPN11, PTPRE, PTPRF, PTPRS, PURB, PWP1, PYCR2, QTRT2, RAB11A, RAB11FIP5, RAB21, RAB24, RAB4B, RAB5B,
RAB7A, RABL2A, RABL2B, RAD17, RAD18, RAD23A, RAD51AP1, RAD9A, RANBP1, RANBP10, RANBP2, RANBP6, RAPGEF1, RARS2, RBBP5, RBKS, RBM15B, RBM18, RBM27, RBM42, RBP5, RCAN1, RCBTB1, RCE1, RCOR1,
RDH13, RELB, REPIN1, RERE, RERG, RETREG2, REV1, REV3L, REXO1, RFC1, RFT1, RGS5, RGS9, RHBDF1, RHBDL1, RHEBL1, RHNO1, RHOF, RILPL2, RIN2, RLF, RMDN3, RMND1, RNASE11, RNASE4,
RNASE7, RNASEK, RNASEK-C17orf49, RNF138, RNF166, RNF185, RNF217, RNF44, RNMT, RNPS1, RPA1, RPGRIP1L, RPL18, RPL23, RPL26, RPL31, RPL38, RPL6, RPL7L1, RPN1, RPS12, RPS23, RPS27A, RPS27L, RPS28,
RPS29, RPS6KA5, RPS6KB2, RPS7, RPS8, RPS9, RPTOR, RPUSD4, RRAGC, RRP15, RTEL1, RTEL1-TNFRSF6B, RTF2, RWDD1, RXRA, SAFB, SAFB2, SAMD13, SBF2, SCAI, SCAMP3, SCARB1, SCFD1, SCN4B, SCN8A,
SDE2, SEC11C, SECISBP2, SEMA6A, SEMA7A, SENP5, SEPHS1, SEPTIN2, SEPTIN9, SERF2, SET, SETD1A, SF3B3, SF3B6, SFSWAP, SGO1, SH2D3A, SHARPIN, SHF, SHFL, SHPK, SIRAL1, SIRT1, SKIC2, SLC12A4,
SLC25A12, SLC25A20, SLC25A4, SLC25A51, SLC27A4, SLC29A3, SLC2A3, SLC31A2, SLC35A5, SLC35B1, SLC35B2, SLC35B4, SLC35E1, SLC35F5, SLC35F6, SLC36A1, SLC38A10, SLC38A6, SLC38A7, SLC48A1, SLC49A4, SLC50A1, SLC60A1, SLC61A1, SLC7A6,
SLC9A6, SMAD3, SMARCAL1, SMARCC2, SMARCE1, SMCO4, SMIM8, SMPD3, SMYD4, SNRNP35, SNRPD1, SNX17, SNX29, SOCS2, SOCS4, SOX7, SPACA9, SPG21, SPHK2, SPNS1, SPOCD1, SPPL3, SPRYD4, SPTLC1, SRA1,
SRC, SRCAP, SRD5A1, SRFBP1, SRM, SRPK1, SRRD, SRRM5, SRSF11, SSBP3, SSNA1, SSU72, ST13, ST3GAL2, ST6GALNAC2, ST6GALNAC6, STAM, STAM2, STARD7, STAT1, STH, STK17B, STK25, STMN1, STMN3,
STN1, STOML2, STRADA, STRADB, STT3A, STX16, STX16-NPEPL1, STX18, SUB1, SUCLG1, SULF2, SUMF1, SUPV3L1, SURF6, SWSAP1, SYMPK, SYNJ2, SYNPO, SYNRG, SYT8, SYTL1, TADA1, TAF11, TAF1B, TAF9,
TAFA2, TAGLN, TAS2R14, TBC1D19, TBC1D20, TBC1D22A, TBCK, TBK1, TBL1XR1, TBL3, TBX6, TCEA2, TCEANC2, TDG, TEAD4, TEDC2, TELO2, TFCP2L1, TFPT, THAP4, THRAP3, THUMPD1, TIA1, TIGD1, TIGD6,
TIMM21, TIMM22, TIPE1, TJP3, TKT, TMBIM4, TMCC2, TMEM11, TMEM115, TMEM116, TMEM147, TMEM203, TMEM208, TMEM232, TMEM259, TMEM39A, TMEM59, TMEM9, TMEM94, TNFAIP1, TNPO2, TNS4, TOM1, TOMM40, TOMM5,
TPM1, TPM4, TPP1, TPR, TPT1, TRAF4, TRAF7, TRAK1, TRAK2, TRAP1, TRAPPC2L, TRAPPC3, TRAPPC6B, TRAPPC8, TRIAP1, TRIM32, TRIM41, TRMT2A, TRMT44, TRMT5, TRMT61B, TRPM7, TRPV4, TSACC, TSC1,
TSC2, TSFM, TSLIG2, TSN, TSNAXIP1, TSPAN9, TSR3, TSSC4, TTBK2, TTLL11, TUBA1B, TUBA1C, TULP3, TULP4, TXNRD2, U2SURP, UBA52, UBAC1, UBE2B, UBE2D2, UBE2Q1, UBE4A, UBFD1, UBN1, UBOX5,
UBQLN1, UBR4, UBR5, UBXN1, UNC79, UNG, UNK, UQCC4, UQCC6, UQCR11, UQCRH, UROD, USF3, USP15, USP31, USP35, USP48, UTP15, VAMP1, VASP, VCPIP1, VCPKMT, VDAC2, VGF, VMA12,
VPS11, VPS33A, VPS37A, VPS37C, VPS37D, VPS4B, VPS50, VRK3, VTI1B, WASHC2A, WASHC2C, WASHC5, WDHD1, WDPCP, WDR11, WDR20, WDR36, WDR43, WDR47, WDR5, WDR55, WDR74, WDR81, WDTC1, WFDC3,
WIPI1, WIZ, WWP2, XKR9, XPNPEP3, XPO4, XRCC1, XRN2, YBX1, YBX3, YPEL5, YWHAQ, ZAR1L, ZBED5, ZBED6, ZBTB35, ZC3H11A, ZC3H3, ZC3H6, ZCCHC2, ZDHHC12, ZDHHC24, ZDHHC3, ZDHHC4, ZFTRAF1,
ZFYVE1, ZFYVE16, ZFYVE26, ZNF133, ZNF140, ZNF148, ZNF2, ZNF23, ZNF26, ZNF268, ZNF274, ZNF292, ZNF383, ZNF444, ZNF473, ZNF507, ZNF514, ZNF554, ZNF576, ZNF585B, ZNF594, ZNF628, ZNF687, ZNF721, ZNF775,
ZNF839, ZNF846, ZNRD2, ZSCAN25, ZSWIM6

Transcription factor: ZSCAN5DP (zinc finger and SCAN domain containing 5D pseudogene)
